# synaptonemal complex (GO:0000795)

Organism: Drosophila melanogaster
Source: FlyEnrichr library GO Cellular Component 2018
Set type: genes annotated to a Gene Ontology cellular component

Genes (11):
Blm, Brca2, c(3)G, cona, corolla, Mlh1, narya, nenya, solo, vilya, vtd
